Organism: Homo sapiens
Source: miEAA, miRBase Seed family mature

microRNAs (1):
hsa-miR-12123

microRNA set: UAUUCAU
